Dentatorubral-Pallidoluysian Atrophy
Homo sapiens, Enrichr library DisGeNET

Set type: genes associated with a disease
Resource: https://www.disgenet.org

Genes (65):
- NOD2 (nucleotide binding oligomerization domain containing 2)
- HDL3 (Huntington-like neurodegenerative disorder 2)
- JPH3 (junctophilin 3)
- TBP (TATA-box binding protein)
- EPM2A (EPM2A glucan phosphatase, laforin)
- ATXN2 (ataxin 2)
- IFNB1 (interferon beta 1)
- TSC1 (TSC complex subunit 1)
- SNCA (synuclein alpha)
- CLN6 (CLN6 transmembrane ER protein)
- ITPR1 (inositol 1,4,5-trisphosphate receptor type 1)
- ATXN1 (ataxin 1)
- TBC1D24 (TBC1 domain family member 24)
- SERPINI1 (serpin family I member 1)
- IGHE (immunoglobulin heavy constant epsilon)
- TWNK (twinkle mtDNA helicase)
- BMI1 (BMI1 proto-oncogene, polycomb ring finger)
- FXN (frataxin)
- AR (androgen receptor)
- CASP3 (caspase 3)
- CERS1 (ceramide synthase 1)
- ATN1 (atrophin 1)
- NES (nestin)
- ALB (albumin)
- RANGAP1 (Ran GTPase activating protein 1)
- ATXN8OS (ATXN8 opposite strand lncRNA)
- DHDDS (dehydrodolichyl diphosphate synthase subunit)
- ATXN3 (ataxin 3)
- ADORA1 (adenosine A1 receptor)
- PRKCG (protein kinase C gamma)
- VWF (von Willebrand factor)
- CACNA1A (calcium voltage-gated channel subunit alpha1 A)
- CHD2 (chromodomain helicase DNA binding protein 2)
- KCNC1 (potassium voltage-gated channel subfamily C member 1)
- HTT (huntingtin)
- XIAP (X-linked inhibitor of apoptosis)
- PDYN (prodynorphin)
- PRDM8 (PR/SET domain 8)
- PPP2R2B (protein phosphatase 2 regulatory subunit Bbeta)
- BEAN1 (brain expressed associated with NEDD4 1)
- GOSR2 (golgi SNAP receptor complex member 2)
- CD99 (CD99 molecule (Xg blood group))
- CHPT1 (choline phosphotransferase 1)
- PTHLH (parathyroid hormone like hormone)
- LMNB2 (lamin B2)
- RIPK2 (receptor interacting serine/threonine kinase 2)
- LY6E (lymphocyte antigen 6 family member E)
- EZH2 (enhancer of zeste 2 polycomb repressive complex 2 subunit)
- FMR1 (fragile X messenger ribonucleoprotein 1)
- SPTBN2 (spectrin beta, non-erythrocytic 2)
- AFF2 (ALF transcription elongation factor 2)
- GATA3 (GATA binding protein 3)
- AFG3L2 (AFG3 like matrix AAA peptidase subunit 2)
- PRNP (prion protein (Kanno blood group))
- NEU1 (neuraminidase 1)
- NHLRC1 (NHL repeat containing E3 ubiquitin protein ligase 1)
- ATXN7 (ataxin 7)
- TK2 (thymidine kinase 2)
- NOD1 (nucleotide binding oligomerization domain containing 1)
- PLEKHG4 (pleckstrin homology and RhoGEF domain containing G4)
- SACS (sacsin molecular chaperone)
- COMMD3-BMI1 (COMMD3-BMI1 readthrough)
- TNF (tumor necrosis factor)
- TNFRSF8 (TNF receptor superfamily member 8)
- HMOX1 (heme oxygenase 1)
